Pathway: Fenethazine H1-Antihistamine Action
Species: Rattus norvegicus
Database: SMPDB, Enrichment Map gene sets
Identifier: SMP0059707
Note: members projected from human orthologs

Genes (7):
Gnaq, Gnb1, Hrh1, Itpr1, Nfkb1, Plcb1, Prkcb
